Organism: Danio rerio
Source: Alliance of Genome Resources curated wild-type expression (part 2 of 3)
Aspect: zebrafish anatomy
Further genes annotated only to more specific terms: 806

Genes expressed here, continued:
- gpt2: (Segmentation:26+ somites, RNA in situ); (Pharyngula:Prim-5, RNA in situ); 1 more
- gpx4b (glutathione peroxidase 4b): (Segmentation:20-25 somites, RNA in situ); (Pharyngula:Prim-5, RNA in situ); 1 more
- grk3: (Segmentation:10-13 somites, RNA in situ) PMID:25555130; (Segmentation:20-25 somites, RNA in situ) PMID:25555130; 1 more
- grna: (Segmentation:14-19 somites, RNA in situ) PMID:16277664; (Segmentation:20-25 somites, RNA in situ) PMID:16277664
- grnb: (Segmentation:14-19 somites, RNA in situ) PMID:16277664; (Pharyngula:Prim-5, RNA in situ) PMID:16277664; 1 more
- grwd1: (Pharyngula:Prim-5, RNA in situ); (Segmentation:14-19 somites, RNA in situ); 2 more
- gsna: (Pharyngula:Prim-5, RNA in situ)
- gspt1: (Segmentation:14-19 somites, RNA in situ)
- gstm.1: (Segmentation:26+ somites, RNA in situ); (Segmentation:14-19 somites, RNA in situ); 2 more
- gtpbp1l: (Segmentation:14-19 somites, RNA in situ) PMID:36551964
- gtsf1: (Segmentation:14-19 somites, RNA in situ)
- gulp1a: (Segmentation:26+ somites, RNA in situ); (Pharyngula:Prim-5, RNA in situ); 1 more
- gyg1a: (Segmentation:20-25 somites, RNA in situ); (Pharyngula:Prim-5, RNA in situ); 1 more
- hat1: (Pharyngula:Prim-5, RNA in situ); (Segmentation:26+ somites, RNA in situ); 1 more
- hccsb: (Segmentation:14-19 somites, RNA in situ)
- hdac1: (Pharyngula:Prim-5, RNA in situ) PMID:17716875
- hdlbpa: (Pharyngula:Prim-5, RNA in situ); (Segmentation:20-25 somites, RNA in situ); 1 more
- heatr1: (Pharyngula:Prim-5, RNA in situ) PMID:16531401; (Segmentation:14-19 somites, RNA in situ) PMID:16531401
- hells: (Segmentation:14-19 somites, RNA in situ)
- her4.5: (Segmentation:20-25 somites, RNA in situ); (Pharyngula:Prim-5, RNA in situ); 1 more
- hif1an: (Segmentation:10-13 somites, RNA in situ) PMID:25347788
- hlx1: (Segmentation:26+ somites, RNA in situ); (Segmentation:20-25 somites, RNA in situ); 1 more
- hm13: (Segmentation:20-25 somites, RNA in situ); (Segmentation:26+ somites, RNA in situ); 1 more
- hmcn2: (Segmentation:14-19 somites, RNA in situ); (Segmentation:20-25 somites, RNA in situ); 2 more
- hmgb1b: (Pharyngula:Prim-5, RNA in situ)
- hmgcs1: (Segmentation:20-25 somites, RNA in situ); (Segmentation:26+ somites, RNA in situ); 1 more
- hmx1 (H6 family homeobox 1): (Segmentation:14-19 somites, RNA in situ) PMID:21539831; (Segmentation:10-13 somites, RNA in situ) PMID:21539831; 4 more
- hmx4: (Segmentation:10-13 somites, RNA in situ) PMID:21539831; (Segmentation:14-19 somites, RNA in situ) PMID:20043901; 4 more
- homeza: (Segmentation:14-19 somites, RNA in situ)
- hprt1: (Pharyngula:Prim-5, RNA in situ); (Segmentation:20-25 somites, RNA in situ)
- hs2st1a: (Segmentation:10-13 somites, RNA in situ) PMID:17195182; (Pharyngula:Prim-5, RNA in situ) PMID:17195182; 2 more
- hs6st1a: (Segmentation:26+ somites, RNA in situ); (Segmentation:14-19 somites, RNA in situ) PMID:17075883; 5 more
- hs6st1b: (Segmentation:5-9 somites, RNA in situ) PMID:17075883; (Segmentation:14-19 somites, RNA in situ) PMID:17075883
- hs6st2: (Segmentation:5-9 somites, RNA in situ) PMID:17075883; (Pharyngula:Prim-5, RNA in situ) PMID:16009360; 1 more
- hs6st3b: (Segmentation:5-9 somites, RNA in situ) PMID:17075883; (Segmentation:14-19 somites, RNA in situ) PMID:17075883
- hsd17b10: (Pharyngula:Prim-5, RNA in situ)
- hsd17b12a (hydroxysteroid 17-beta dehydrogenase 12a): (Pharyngula:Prim-5, RNA in situ); (Segmentation:26+ somites, RNA in situ); 1 more
- hsp90aa1.1 (heat shock protein 90 alpha family class A member 1, tandem duplicate 1): (Pharyngula:Prim-5, RNA in situ) PMID:18182494
- hsp90aa1.2: (Pharyngula:Prim-5, RNA in situ) PMID:18182494
- hspa5: (Pharyngula:Prim-5, RNA in situ)
- hspa8: (Pharyngula:Prim-5, RNA in situ) PMID:18356958; (Pharyngula:High-pec, RNA in situ) PMID:18356958; 8 more
- hspa9: (Pharyngula:Prim-5, RNA in situ); (Segmentation:20-25 somites, RNA in situ); 2 more
- hspb1: (Segmentation:14-19 somites, RNA in situ)
- hspb8: (Pharyngula:Prim-15, RNA in situ) PMID:18161059; (Pharyngula:Prim-25, RNA in situ) PMID:18161059; 2 more
- hspd1: (Segmentation:14-19 somites, RNA in situ); (Pharyngula:Prim-5, RNA in situ); 2 more
- hspe1: (Segmentation:20-25 somites, RNA in situ); (Segmentation:14-19 somites, RNA in situ); 2 more
- hspg2: (Pharyngula:Prim-5, immunohistochemistry) PMID:18426981
- hyou1: (Pharyngula:Prim-5, RNA in situ)
- id1: (Segmentation:20-25 somites, RNA in situ); (Pharyngula:Prim-5, RNA in situ)
- id2a: (Segmentation:14-19 somites, RNA in situ)
- id:ibd1072: (Pharyngula:Prim-5, RNA in situ)
- id:ibd1172 (id:ibd1172): (Pharyngula:Prim-5, RNA in situ)
- id:ibd1234: (Pharyngula:Prim-5, RNA in situ)
- id:ibd2048: (Pharyngula:Prim-5, RNA in situ)
- id:ibd5083: (Pharyngula:Prim-5, RNA in situ)
- idh3a: (Segmentation:26+ somites, RNA in situ); (Segmentation:20-25 somites, RNA in situ); 1 more
- idh3b: (Segmentation:20-25 somites, RNA in situ); (Segmentation:26+ somites, RNA in situ); 1 more
- ifrd2: (Segmentation:20-25 somites, RNA in situ); (Segmentation:14-19 somites, RNA in situ); 2 more
- igfbp2a: (Segmentation:14-19 somites, RNA in situ)
- im:5080974: (Pharyngula:Prim-5, RNA in situ); (Segmentation:20-25 somites, RNA in situ); 1 more
- im:6901619: (Segmentation:26+ somites, RNA in situ); (Segmentation:20-25 somites, RNA in situ); 1 more
- im:6912512: (Segmentation:20-25 somites, RNA in situ); (Pharyngula:Prim-5, RNA in situ); 2 more
- im:7136258: (Segmentation:20-25 somites, RNA in situ); (Pharyngula:Prim-5, RNA in situ); 1 more
- im:7142864: (Pharyngula:Prim-5, RNA in situ); (Segmentation:20-25 somites, RNA in situ); 2 more
- im:7145019: (Segmentation:26+ somites, RNA in situ); (Segmentation:14-19 somites, RNA in situ); 2 more
- im:7151244: (Pharyngula:Prim-5, RNA in situ); (Segmentation:20-25 somites, RNA in situ); 2 more
- im:7155004: (Segmentation:14-19 somites, RNA in situ)
- im:7159184: (Pharyngula:Prim-5, RNA in situ); (Segmentation:20-25 somites, RNA in situ); 1 more
- im:7160147: (Segmentation:14-19 somites, RNA in situ); (Segmentation:20-25 somites, RNA in situ); 2 more
- im:7160421: (Segmentation:20-25 somites, RNA in situ); (Segmentation:26+ somites, RNA in situ); 1 more
- immt: (Pharyngula:Prim-5, RNA in situ); (Segmentation:14-19 somites, RNA in situ); 2 more
- imp4: (Pharyngula:Prim-5, RNA in situ); (Segmentation:14-19 somites, RNA in situ); 2 more
- impdh2: (Segmentation:14-19 somites, RNA in situ); (Segmentation:20-25 somites, RNA in situ); 2 more
- insig1: (Segmentation:20-25 somites, RNA in situ); (Pharyngula:Prim-5, RNA in situ); 1 more
- insra: (Segmentation:10-13 somites, RNA in situ) PMID:26658317
- insrb: (Segmentation:10-13 somites, RNA in situ) PMID:26658317
- ip6k2a: (Segmentation:10-13 somites, RNA in situ) PMID:20980661
- ipo5 (importin 5): (Segmentation:14-19 somites, RNA in situ)
- ipo9: (Segmentation:20-25 somites, RNA in situ); (Segmentation:26+ somites, RNA in situ); 2 more
- irf2bp2b (interferon regulatory factor 2 binding protein 2b): (Segmentation:26+ somites, RNA in situ); (Pharyngula:Prim-5, RNA in situ); 1 more
- ivd: (Segmentation:26+ somites, RNA in situ); (Segmentation:20-25 somites, RNA in situ); 2 more
- jak2a: (Segmentation:20-25 somites, RNA in situ) PMID:10515866
- jmjd7: (Segmentation:14-19 somites, RNA in situ)
- kars1: (Segmentation:14-19 somites, RNA in situ)
- kcnab1a: (Pharyngula:Prim-5, RNA in situ); (Segmentation:20-25 somites, RNA in situ); 2 more
- kdm7aa: (Segmentation:14-19 somites, RNA in situ)
- khdrbs1a: (Pharyngula:Prim-5, RNA in situ); (Segmentation:20-25 somites, RNA in situ)
- khdrbs1b: (Pharyngula:Prim-5, RNA in situ); (Segmentation:20-25 somites, RNA in situ)
- kif15: (Segmentation:20-25 somites, RNA in situ); (Pharyngula:Prim-5, RNA in situ); 1 more
- kif5ba: (Segmentation:14-19 somites, RNA in situ) PMID:23684767
- kif5bb: (Segmentation:14-19 somites, RNA in situ) PMID:23684767
- kif5c: (Segmentation:14-19 somites, RNA in situ) PMID:23684767
- klf15: (Segmentation:14-19 somites, RNA in situ)
- kri1: (Segmentation:14-19 somites, RNA in situ) PMID:26138676; (Segmentation:26+ somites, RNA in situ) PMID:26138676
- ktn1: (Segmentation:26+ somites, RNA in situ); (Pharyngula:Prim-5, RNA in situ); 2 more
- lama1: (Pharyngula:Prim-5, RNA in situ) PMID:16973147
- lap3: (Segmentation:26+ somites, RNA in situ); (Segmentation:14-19 somites, RNA in situ); 2 more
- large1: (Segmentation:14-19 somites, RNA in situ) PMID:18632251
- lars1b: (Segmentation:14-19 somites, RNA in situ); (Segmentation:20-25 somites, RNA in situ); 2 more
- lats2: (Segmentation:14-19 somites, RNA in situ) PMID:19842174
- ldhba: (Segmentation:20-25 somites, RNA in situ); (Pharyngula:Prim-5, RNA in situ); 2 more
- leo1: (Segmentation:5-9 somites, RNA in situ) PMID:20178782; (Segmentation:20-25 somites, RNA in situ) PMID:20178782; 1 more
- lfng: (Pharyngula:Prim-5, RNA in situ)
- lgi1a (leucine rich glioma inactivated 1a): (Pharyngula:Prim-5, RNA in situ) PMID:16014869
- lgmn: (Segmentation:14-19 somites, RNA in situ)
- limk1a (LIM domain kinase 1a): (Pharyngula:Prim-5, RNA in situ) PMID:17300993
- limk2: (Pharyngula:Prim-5, RNA in situ) PMID:17300993
- lingo1a: (Segmentation:14-19 somites, RNA in situ)
- lman1: (Segmentation:26+ somites, RNA in situ); (Segmentation:20-25 somites, RNA in situ); 2 more
- lmo4la: (Segmentation:14-19 somites, RNA in situ)
- lmo7a: (Pharyngula:Prim-5, RNA in situ) PMID:19035355
- lpar1: (Pharyngula:Prim-5, RNA in situ) PMID:18606866
- lpla: (Pharyngula:Prim-5, RNA in situ); (Segmentation:26+ somites, RNA in situ); 1 more
- lrp8: (Pharyngula:Prim-5, RNA in situ) PMID:22364494; (Segmentation:10-13 somites, RNA in situ) PMID:22364494
- lrpprc: (Segmentation:14-19 somites, RNA in situ); (Pharyngula:Prim-5, RNA in situ); 2 more
- lrrtm1: (Segmentation:14-19 somites, RNA in situ)
- lsg1: (Segmentation:20-25 somites, RNA in situ); (Pharyngula:Prim-5, RNA in situ); 2 more
- ltk: (Pharyngula:Prim-5, RNA in situ) PMID:18369445
- ltv1: (Pharyngula:Prim-5, RNA in situ); (Segmentation:20-25 somites, RNA in situ); 2 more
- mab21l1: (Pharyngula:Prim-5, RNA in situ) PMID:16934393
- mab21l2: (Segmentation:26+ somites, RNA in situ) PMID:23418741; (Segmentation:10-13 somites, RNA in situ); 5 more
- mad2l1: (Segmentation:14-19 somites, RNA in situ); (Segmentation:20-25 somites, RNA in situ); 2 more
- map3k4: (Segmentation:14-19 somites, RNA in situ); (Segmentation:26+ somites, RNA in situ); 2 more
- mapk14a: (Segmentation:14-19 somites, RNA in situ) PMID:21159776
- mars1 (methionyl-tRNA synthetase 1): (Pharyngula:Prim-5, RNA in situ)
- mcamb: (Segmentation:20-25 somites, RNA in situ) PMID:28589943
- mcf2la: (Pharyngula:Prim-5, RNA in situ) PMID:23159952; (Segmentation:14-19 somites, RNA in situ) PMID:23159952
- mcm3: (Segmentation:14-19 somites, RNA in situ); (Segmentation:20-25 somites, RNA in situ); 2 more
- mcm5: (Segmentation:10-13 somites, RNA in situ) PMID:16721065
- mcmbp: (Pharyngula:Prim-5, RNA in situ); (Segmentation:14-19 somites, RNA in situ); 2 more
- mdh2 (malate dehydrogenase 2, NAD (mitochondrial)): (Pharyngula:Prim-5, RNA in situ); (Segmentation:26+ somites, RNA in situ); 1 more
- mdkb: (Segmentation:5-9 somites, RNA in situ)
- med12: (Pharyngula:Prim-5, RNA in situ) PMID:16344459
- meis1b: (Segmentation:20-25 somites, immunohistochemistry) PMID:20809932; (Segmentation:5-9 somites, RNA in situ) PMID:22448256; 5 more
- melk: (Segmentation:5-9 somites, RNA in situ) PMID:16024803
- met: (Segmentation:14-19 somites, RNA in situ)
- metap1: (Pharyngula:Prim-5, RNA in situ); (Segmentation:26+ somites, RNA in situ); 1 more
- mgst3a: (Segmentation:20-25 somites, RNA in situ); (Pharyngula:Prim-5, RNA in situ); 1 more
- mibp (muscle-specific beta 1 integrin binding protein): (Pharyngula:Prim-5, RNA in situ); (Segmentation:20-25 somites, RNA in situ); 2 more
- mibp2: (Segmentation:26+ somites, RNA in situ); (Segmentation:14-19 somites, RNA in situ); 2 more
- mid1ip1b: (Pharyngula:Prim-5, RNA in situ); (Segmentation:20-25 somites, RNA in situ); 1 more
- mif: (Segmentation:10-13 somites, RNA in situ) PMID:18068224; (Segmentation:20-25 somites, RNA in situ) PMID:18068224; 1 more
- mitfa: (Segmentation:14-19 somites, RNA in situ) PMID:10433906
- mix23: (Pharyngula:Prim-5, RNA in situ); (Segmentation:20-25 somites, RNA in situ); 1 more
- mllt3: (Segmentation:14-19 somites, RNA in situ)
- mpc2b: (Segmentation:26+ somites, RNA in situ); (Pharyngula:Prim-5, RNA in situ); 1 more
- mpped2: (Segmentation:26+ somites, RNA in situ) PMID:15820136
- mre11a: (Segmentation:26+ somites, RNA in situ); (Segmentation:20-25 somites, RNA in situ); 2 more
- mrpl37: (Pharyngula:Prim-5, RNA in situ); (Segmentation:20-25 somites, RNA in situ); 2 more
- mrpl47 (mitochondrial ribosomal protein L47): (Pharyngula:Prim-5, RNA in situ)
- mrps16: (Segmentation:26+ somites, RNA in situ); (Segmentation:14-19 somites, RNA in situ); 2 more
- mrps27: (Segmentation:14-19 somites, RNA in situ)
- mrps35: (Segmentation:26+ somites, RNA in situ); (Pharyngula:Prim-5, RNA in situ); 2 more
- mrrf: (Pharyngula:Prim-5, RNA in situ); (Segmentation:26+ somites, RNA in situ); 2 more
- msh2: (Segmentation:26+ somites, RNA in situ); (Segmentation:20-25 somites, RNA in situ); 1 more
- msh6: (Segmentation:14-19 somites, RNA in situ); (Segmentation:26+ somites, RNA in situ); 2 more
- msi1a: (Segmentation:14-19 somites, RNA in situ); (Segmentation:20-25 somites, RNA in situ); 2 more
- msi1b: (Pharyngula:Prim-5, RNA in situ); (Segmentation:26+ somites, RNA in situ); 2 more
- msx1a: (Pharyngula:Prim-5, RNA in situ); (Segmentation:26+ somites, RNA in situ); 2 more
- msx3: (Segmentation:14-19 somites, RNA in situ)
- mt-atp8: (Segmentation:26+ somites, RNA in situ); (Segmentation:20-25 somites, RNA in situ); 1 more
- mt-nd2: (Segmentation:14-19 somites, RNA in situ)
- mtfr2: (Segmentation:26+ somites, RNA in situ); (Pharyngula:Prim-5, RNA in situ); 1 more
- mthfd1b (methylenetetrahydrofolate dehydrogenase (NADP+ dependent) 1b): (Segmentation:20-25 somites, RNA in situ); (Segmentation:14-19 somites, RNA in situ); 2 more
- mtmr8 (myotubularin related protein 8): (Segmentation:20-25 somites, RNA in situ); (Pharyngula:Prim-5, RNA in situ); 5 more
- mtr: (Segmentation:20-25 somites, RNA in situ); (Segmentation:26+ somites, RNA in situ); 2 more
- mtx1b: (Segmentation:26+ somites, RNA in situ); (Segmentation:20-25 somites, RNA in situ); 1 more
- mybbp1a: (Segmentation:26+ somites, RNA in situ); (Segmentation:20-25 somites, RNA in situ); 2 more
- myca: (Pharyngula:Prim-5, RNA in situ) PMID:17471504; (Segmentation:10-13 somites, RNA in situ) PMID:17471504; 1 more
- mych: (Segmentation:10-13 somites, RNA in situ) PMID:18446220; (Pharyngula:Prim-5, RNA in situ) PMID:18446220
- mycn: (Segmentation:10-13 somites, RNA in situ) PMID:15661639; (Pharyngula:Prim-5, RNA in situ) PMID:15661639
- myh14: (Segmentation:20-25 somites, RNA in situ) PMID:23665442
- myh9a: (Pharyngula:Prim-5, RNA in situ) PMID:25446029; (Segmentation:20-25 somites, RNA in situ) PMID:25446029; 1 more
- naa10: (Segmentation:14-19 somites, RNA in situ)
- naa15a: (Pharyngula:Prim-5, RNA in situ) PMID:30502388; (Segmentation:14-19 somites, RNA in situ) PMID:30502388
- naa15b: (Segmentation:14-19 somites, RNA in situ) PMID:30502388; (Pharyngula:Prim-5, RNA in situ) PMID:30502388
- nansa: (Segmentation:26+ somites, RNA in situ); (Segmentation:20-25 somites, RNA in situ); 1 more
- nap1l1: (Segmentation:14-19 somites, RNA in situ); (Segmentation:20-25 somites, RNA in situ); 2 more
- nap1l4a: (Pharyngula:Prim-5, RNA in situ); (Segmentation:26+ somites, RNA in situ); 2 more
- naprt (nicotinate phosphoribosyltransferase): (Pharyngula:Prim-5, RNA in situ); (Segmentation:14-19 somites, RNA in situ); 2 more
- nasp: (Pharyngula:Prim-5, RNA in situ); (Segmentation:26+ somites, RNA in situ); 1 more
- nat10: (Segmentation:14-19 somites, RNA in situ); (Segmentation:26+ somites, RNA in situ); 3 more
- nav2b: (Segmentation:14-19 somites, RNA in situ)
- ncor2: (Segmentation:14-19 somites, RNA in situ)
- ndel1a: (Segmentation:20-25 somites, RNA in situ) PMID:17482883; (Segmentation:14-19 somites, RNA in situ) PMID:17482883; 1 more
- ndrg3b: (Pharyngula:Prim-5, RNA in situ); (Segmentation:26+ somites, RNA in situ); 1 more
- ndst2a: (Segmentation:14-19 somites, RNA in situ) PMID:25767878
- ndufa10: (Segmentation:26+ somites, RNA in situ); (Segmentation:20-25 somites, RNA in situ); 1 more
- ndufa7: (Segmentation:26+ somites, RNA in situ); (Pharyngula:Prim-5, RNA in situ); 2 more
- ndufa9a: (Segmentation:14-19 somites, RNA in situ)
- ndufb10: (Segmentation:20-25 somites, RNA in situ); (Segmentation:14-19 somites, RNA in situ); 2 more
- ndufb11: (Segmentation:20-25 somites, RNA in situ); (Pharyngula:Prim-5, RNA in situ); 1 more
- ndufs7: (Segmentation:20-25 somites, RNA in situ); (Segmentation:26+ somites, RNA in situ); 1 more
- ndufv1: (Segmentation:26+ somites, RNA in situ); (Pharyngula:Prim-5, RNA in situ); 1 more
- nfybb: (Segmentation:14-19 somites, RNA in situ) PMID:19442608
- nhp2: (Segmentation:20-25 somites, RNA in situ); (Segmentation:26+ somites, RNA in situ); 2 more
- nifk: (Segmentation:14-19 somites, RNA in situ); (Segmentation:20-25 somites, RNA in situ); 2 more
- ninl: (Segmentation:14-19 somites, RNA in situ) PMID:26485645
- nip7: (Segmentation:26+ somites, RNA in situ); (Segmentation:20-25 somites, RNA in situ); 2 more
- nkd1: (Pharyngula:Prim-5, RNA in situ) PMID:17689523
- nlk1: (Segmentation:14-19 somites, RNA in situ) PMID:15151990
- nmd3: (Segmentation:14-19 somites, RNA in situ); (Segmentation:26+ somites, RNA in situ); 2 more
- noc2l: (Pharyngula:Prim-5, RNA in situ)
- noc3l: (Segmentation:14-19 somites, RNA in situ); (Segmentation:26+ somites, RNA in situ); 3 more
- noc4l: (Segmentation:20-25 somites, RNA in situ); (Segmentation:26+ somites, RNA in situ); 2 more
- nolc1: (Segmentation:10-13 somites, RNA in situ) PMID:22295061
- nop16: (Segmentation:20-25 somites, RNA in situ); (Pharyngula:Prim-5, RNA in situ); 2 more
- nop2: (Pharyngula:Prim-5, RNA in situ); (Segmentation:20-25 somites, RNA in situ); 2 more
- nop58: (Pharyngula:Prim-5, RNA in situ); (Segmentation:20-25 somites, RNA in situ); 2 more
- npm1a: (Segmentation:14-19 somites, RNA in situ); (Pharyngula:Prim-5, RNA in situ); 2 more
- npm3: (Segmentation:20-25 somites, RNA in situ); (Pharyngula:Prim-5, RNA in situ); 2 more
- nrip1b: (Segmentation:14-19 somites, RNA in situ)
- nsd2: (Segmentation:26+ somites, RNA in situ); (Pharyngula:Prim-5, RNA in situ); 1 more
- nsmce4a: (Pharyngula:Prim-5, RNA in situ); (Segmentation:26+ somites, RNA in situ); 1 more
- nt5dc2 (5'-nucleotidase domain containing 2): (Segmentation:14-19 somites, RNA in situ)
- numb: (Segmentation:14-19 somites, RNA in situ) PMID:16493689; (Pharyngula:Prim-5, RNA in situ) PMID:16493689
- numbl: (Segmentation:10-13 somites, RNA in situ) PMID:16701985; (Segmentation:20-25 somites, RNA in situ) PMID:16701985
- nup43: (Segmentation:26+ somites, RNA in situ); (Pharyngula:Prim-5, RNA in situ); 1 more
- nup88: (Pharyngula:Prim-5, RNA in situ)
- nutf2l: (Pharyngula:Prim-5, RNA in situ); (Segmentation:26+ somites, RNA in situ); 2 more
- nxn: (Segmentation:14-19 somites, RNA in situ)
- obsl1a: (Segmentation:20-25 somites, RNA in situ) PMID:30532148
- ocrl: (Segmentation:10-13 somites, RNA in situ) PMID:22680056
- ogdha: (Segmentation:14-19 somites, RNA in situ); (Segmentation:26+ somites, RNA in situ); 2 more
- optc: (Pharyngula:Prim-5, RNA in situ) PMID:16458084; (Segmentation:14-19 somites, RNA in situ)
- otx1: (Segmentation:5-9 somites, RNA in situ) PMID:8619954
- otx2a: (Pharyngula:Prim-5, RNA in situ) PMID:8619954; (Segmentation:20-25 somites, RNA in situ) PMID:8619954
- otx2b: (Segmentation:26+ somites, RNA in situ) PMID:23671706
- oxa1l: (Pharyngula:Prim-5, RNA in situ); (Segmentation:20-25 somites, RNA in situ); 2 more
- p4ha3 (prolyl 4-hydroxylase, alpha polypeptide III): (Pharyngula:Prim-5, RNA in situ); (Segmentation:26+ somites, RNA in situ); 1 more
- pa2g4a: (Segmentation:20-25 somites, RNA in situ); (Pharyngula:Prim-5, RNA in situ); 2 more
- pabpc1b: (Pharyngula:Prim-5, RNA in situ); (Segmentation:20-25 somites, RNA in situ); 2 more
- paics: (Segmentation:14-19 somites, RNA in situ); (Segmentation:26+ somites, RNA in situ); 2 more
- palb2: (Segmentation:14-19 somites, RNA in situ) PMID:19101574
- pald1a: (Pharyngula:Prim-5, RNA in situ); (Segmentation:20-25 somites, RNA in situ); 2 more
- papss2b: (Pharyngula:Prim-5, RNA in situ)
- pard6gb: (Segmentation:14-19 somites, RNA in situ)
- park7: (Pharyngula:Prim-5, RNA in situ); (Segmentation:20-25 somites, RNA in situ); 1 more
- pax2a: (Segmentation:5-9 somites, RNA in situ) PMID:10556055; (Segmentation:10-13 somites, RNA in situ) PMID:15914778; 5 more
- pax6a (paired box 6a): (Segmentation:20-25 somites, RNA in situ); (Segmentation:20-25 somites, RNA in situ) PMID:29289755; 19 more
- pax6b: (Segmentation:20-25 somites, RNA in situ) PMID:21455927; (Segmentation:20-25 somites, RNA in situ); 6 more
- pbdc1 (polysaccharide biosynthesis domain containing 1): (Segmentation:26+ somites, RNA in situ); (Segmentation:20-25 somites, RNA in situ); 2 more
- pcca: (Pharyngula:Prim-5, RNA in situ); (Segmentation:20-25 somites, RNA in situ); 1 more
- pcdh15a: (Pharyngula:Prim-5, RNA in situ) PMID:15634702
- pcdh17: (Segmentation:14-19 somites, RNA in situ) PMID:19449025; (Segmentation:10-13 somites, RNA in situ) PMID:19449025
- pcdh18b (protocadherin 18b): (Segmentation:10-13 somites, RNA in situ) PMID:18415941; (Segmentation:14-19 somites, RNA in situ) PMID:18415941
- pcdh19: (Segmentation:20-25 somites, RNA in situ) PMID:19615992; (Segmentation:5-9 somites, RNA in situ) PMID:19757381
- pck1: (Segmentation:26+ somites, RNA in situ); (Pharyngula:Prim-5, RNA in situ); 1 more
- pcna: (Pharyngula:Prim-5, RNA in situ) PMID:16378757
- pcnt: (Segmentation:26+ somites, RNA in situ); (Segmentation:20-25 somites, RNA in situ); 2 more
- pdcd11: (Segmentation:20-25 somites, RNA in situ); (Segmentation:14-19 somites, RNA in situ); 2 more
- pdcd4a (programmed cell death 4a): (Segmentation:26+ somites, RNA in situ); (Segmentation:20-25 somites, RNA in situ); 1 more
- pdha1a: (Segmentation:20-25 somites, RNA in situ); (Pharyngula:Prim-5, RNA in situ); 1 more
- pdia5: (Pharyngula:Prim-5, RNA in situ); (Segmentation:20-25 somites, RNA in situ); 1 more
- pdlim3a: (Pharyngula:Prim-5, RNA in situ) PMID:17045553
- pdlim5a: (Pharyngula:Prim-5, RNA in situ) PMID:17937393
- pes1: (Pharyngula:Prim-5, RNA in situ); (Segmentation:26+ somites, RNA in situ); 2 more
- phb1: (Segmentation:14-19 somites, RNA in situ)
- pik3c2a: (Pharyngula:Prim-5, RNA in situ); (Segmentation:20-25 somites, RNA in situ); 2 more
- pik3ip1 (phosphoinositide-3-kinase interacting protein 1): (Segmentation:14-19 somites, RNA in situ)
- pik3r3b: (Segmentation:14-19 somites, RNA in situ)
- pinx1: (Segmentation:14-19 somites, RNA in situ); (Segmentation:26+ somites, RNA in situ); 2 more
- pitx1: (Hatching:Long-pec, RNA in situ) PMID:18486365; (Segmentation:20-25 somites, RNA in situ) PMID:18486365; 7 more
- pitx2: (Pharyngula:Prim-5, RNA in situ) PMID:18486365; (Pharyngula:High-pec, RNA in situ) PMID:18486365; 7 more

Structure: immature eye
Multi-tissue structure that consists of the structures that develop into the retina and lens.
Identifier: ZFA:0001678
Parent terms: is a multi-tissue structure
Child terms with annotated genes: optic vesicle (508); lens placode (47); optic cup (393); solid lens vesicle (446)
